microRNA set: AAUUGGG
Species: Mus musculus
Database: miEAA, miRBase Seed family mature

microRNAs (1):
- mmu-miR-5128
